Organism: Homo sapiens
Source: Harmonizome dataset GO Biological Process Annotations 2015
Set type: biological process

Genes (13):
ABCA1 ABCA12 ABCA13 ABCA4 ABCA7 ABCG1 APOA1 APOA2 APOA5 APOC1 APOC2 APOC3 APOE

Set: phospholipid efflux
The directed movement of a phospholipid out of a cell or organelle. (Gene Ontology, GO_0033700)
Link: http://amigo.geneontology.org/amigo/term/GO:0033700
